Birk-Barel syndrome
Rattus norvegicus, Rat Genome Database disease ontology annotations

A syndrome that is characterized by intellectual disability, hypotonia, hyperactivity and facies, has material basis in heterozygous mutation in the KCNK9 gene on chromosome 8q24.

Identifier: DOID:0050675
Synonyms: BIBARS; Birk-Barel intellectual disability dysmorphism syndrome; Birk-Barel mental retardation dysmorphism syndrome; KCNK9-RELATED CONDITION; mental retardation with hypotonia and facial dysmorphism
Parent terms: is a autosomal dominant disease; is a intellectual disability; is a syndrome; is a Muscle Hypotonia; is a Craniofacial Abnormalities
Evidence codes: ISO sequence orthology

Genes annotated directly (2):
- Kcnk9 (potassium two pore domain channel subfamily K member 9): ISO from CTD; ISO from OMIM; ISO from ClinVar PMID:18678320
- Trpm3 (transient receptor potential cation channel, subfamily M, member 3): ISO from ClinVar PMID:25741868
